Disease: Epilepsy, Cryptogenic
Species: Homo sapiens
Database: DisGeNET, all sources
UMLS: C0086237
Class: Disease or Syndrome

Score 0.3 or more (82):
SCN1A, ADRA2A, AKT1, ALB, BDNF, CHD2, CHRM1, CHRM2, DDX3X, DNM1, DYRK1A, EEF1A2, ERN1, FOXG1, FLNA, FOLR1, FOS, FOSB, GABRB2, GABRB3, GFAP, GNAO1, GPX1, GRIN2A, GRIN2B,
GRM1, HNRNPU, ILK, KCNH1, KCNQ2, MECP2, MEF2C, NPY, NPY2R, OPRD1, OPRM1, P2RX4, ABCB1, POLG, POMC, PURA, SCN2A, SCN8A, SELENOW, SLC1A1, SLC1A2, SLC1A3, SLC6A1, SLC12A2, SNAP25,
CDKL5, STXBP1, TGFB1, TSC1, TSC2, TXNRD1, UBE3A, VDAC1, VDAC2, SMC1A, SPARCL1, KCNAB2, SYNGAP1, CERT1, STAMBP, WDR45, P2RX2, IQSEC2, CNTNAP2, AUTS2, ANKRD11, SLC4A10, SLC12A5, ARID1B, PCDH19,
ALG13, L2HGDH, ASXL3, STX1B, RAB39B, NEXMIF, HCN1

Score 0.1 to 0.3 (1):
SLCO1A2

Score below 0.1, mostly text-mined (5):
DCX, GJA1, HTC2, STX1A, VAMP2
